diabetic retinopathy
Saccharomyces cerevisiae S288C, Alliance of Genome Resources disease annotations

Disease of the RETINA as a complication of DIABETES MELLITUS. It is characterized by the progressive microvascular complications, such as ANEURYSM, interretinal EDEMA, and intraocular PATHOLOGIC NEOVASCULARIZATION.

Identifier: DOID:8947
Synonyms: diabetic retinopathies; retinal abnormality - diabetes-related
Parent terms: is a diabetic angiopathy; is a retinal vascular disease
Child terms with annotated genes: proliferative diabetic retinopathy (9); background diabetic retinopathy (3)
Evidence codes: IEA electronic annotation

Associated genes (31):
- AQY1 (Aqy1p): implicated via orthology, IEA based on Aqp4 (Rno)
- ARA1 (D-arabinose 1-dehydrogenase (NAD(P)(+)) ARA1): marker via orthology, IEA based on Akr1b1 (Rno)
- ATG7 (Atg7p): marker via orthology, IEA based on Atg7 (Rno)
- CTA1 (catalase A): marker via orthology, IEA based on Cat (Rno)
- CTT1 (catalase T): marker via orthology, IEA based on Cat (Rno)
- ECM38 (gamma-glutamyltransferase): marker via orthology, IEA based on GGT1 (Hsa)
- ELO1 (fatty acid elongase ELO1): marker via orthology, IEA based on Elovl4 (Rno)
- ELO2 (fatty acid elongase ELO2): marker via orthology, IEA based on Elovl4 (Rno)
- ELO3 (fatty acid elongase ELO3): marker via orthology, IEA based on Elovl4 (Rno)
- FMS1 (polyamine oxidase): marker via orthology, IEA based on KDM1A (Hsa), Kdm1a (Rno)
- FZO1 (mitofusin): marker via orthology, IEA based on Mfn2 (Rno)
- GCY1 (glycerol 2-dehydrogenase (NADP(+)) GCY1): implicated via orthology, IEA based on AKR1B1 (Hsa), Akr1b1 (Rno); IEA based on AKR1B1 (Hsa) | marker via orthology, IEA based on Akr1b1 (Rno)
- GLN1 (glutamate--ammonia ligase): marker via orthology, IEA based on Glul (Rno)
- GLO1 (lactoylglutathione lyase GLO1): implicated via orthology, IEA based on GLO1 (Hsa)
- GTT2 (glutathione transferase GTT2): implicated via orthology, IEA based on GSTT1 (Hsa)
- LTP1 (tyrosine protein phosphatase LTP1): implicated via orthology, IEA based on ACP1 (Hsa)
- MET12 (methylenetetrahydrofolate reductase (NAD(P)H) MET12): implicated via orthology, IEA based on MTHFR (Hsa)
- MET13 (methylenetetrahydrofolate reductase (NAD(P)H) MET13): implicated via orthology, IEA based on MTHFR (Hsa)
- NTF2 (Ran GTPase-binding protein NTF2): marker via orthology, IEA based on NUTF2 (Hsa) | implicated via orthology, IEA based on Nutf2 (Rno)
- PEP8 (retromer subunit PEP8): implicated via orthology, IEA based on VPS26A (Hsa)
- SCH9 (serine/threonine protein kinase SCH9): marker via orthology, IEA based on Akt1 (Rno)
- SGF29 (Sgf29p): implicated via orthology, IEA based on SGF29 (Hsa)
- SOD1 (superoxide dismutase SOD1): implicated via orthology, IEA based on SOD1 (Hsa)
- TDH1 (glyceraldehyde-3-phosphate dehydrogenase (phosphorylating) TDH1): marker via orthology, IEA based on Gapdh (Rno)
- TDH2 (glyceraldehyde-3-phosphate dehydrogenase (phosphorylating) TDH2): marker via orthology, IEA based on Gapdh (Rno)
- TDH3 (glyceraldehyde-3-phosphate dehydrogenase (phosphorylating) TDH3): marker via orthology, IEA based on Gapdh (Rno)
- TEP1 (putative phosphatidylinositol-3,4,5-trisphosphate 3-phosphatase): marker via orthology, IEA based on Pten (Rno)
- TIM44 (protein translocase subunit TIM44): marker via orthology, IEA based on Timm44 (Rno)
- VPS30 (beclin 1): marker via orthology, IEA based on Becn1 (Rno)
- YJR096W (aldo-keto reductase superfamily protein): implicated via orthology, IEA based on AKR1B1 (Hsa)
- YPR1 (trifunctional aldehyde reductase/carbonyl reductase (NADPH)/glucose 1-dehydrogenase (NADP(+)) YPR1): implicated via orthology, IEA based on AKR1B1 (Hsa), Akr1b1 (Rno); IEA based on AKR1B1 (Hsa) | marker via orthology, IEA based on Akr1b1 (Rno)

Further genes annotated to more specific terms (6):
- CRN1 (coronin)
- BCK1 (mitogen-activated protein kinase kinase kinase BCK1)
- PTP1 (tyrosine protein phosphatase PTP1)
- NPL3 (mRNA-binding protein NPL3)
- NPP1 (nucleotide diphosphatase/phosphodiesterase NPP1)
- NPP2 (nucleotide diphosphatase/phosphodiesterase NPP2)
